TG(18:1(11Z)/o-18:0/20:3(5Z,8Z,11Z))
Homo sapiens, Harmonizome dataset HMDB Metabolites of Enzymes

Link: http://www.hmdb.ca/metabolites/HMDB49684
Set type: metabolite
Association: protein-metabolite associations by manual literature curation
Measurement: association by literature curation

Genes (34):
- PLB1 (phospholipase B1)
- P4HB (prolyl 4-hydroxylase subunit beta)
- MOGAT2 (monoacylglycerol O-acyltransferase 2)
- SLC27A1 (solute carrier family 27 member 1)
- DGAT1 (diacylglycerol O-acyltransferase 1)
- APOA5 (apolipoprotein A5)
- CPT1A (carnitine palmitoyltransferase 1A)
- MTTP (microsomal triglyceride transfer protein)
- CES1 (carboxylesterase 1)
- CEL (carboxyl ester lipase)
- APOE (apolipoprotein E)
- PNPLA3 (patatin like domain 3, 1-acylglycerol-3-phosphate O-acyltransferase)
- PNPLA4 (patatin like domain 4, phospholipase and triacylglycerol lipase)
- PNLIPRP2 (pancreatic lipase related protein 2 (gene/pseudogene))
- CETP (cholesteryl ester transfer protein)
- DGAT2 (diacylglycerol O-acyltransferase 2)
- APOA4 (apolipoprotein A4)
- APOA1 (apolipoprotein A1)
- LIPA (lipase A, lysosomal acid type)
- APOC3 (apolipoprotein C3)
- CPT1B (carnitine palmitoyltransferase 1B)
- MOGAT1 (monoacylglycerol O-acyltransferase 1)
- MGLL (monoglyceride lipase)
- PNLIP (pancreatic lipase)
- PNLIPRP1 (pancreatic lipase related protein 1)
- APOB (apolipoprotein B)
- LIPF (lipase F, gastric type)
- LIPC (lipase C, hepatic type)
- CPT2 (carnitine palmitoyltransferase 2)
- LPL (lipoprotein lipase)
- CD36 (CD36 molecule (CD36 blood group))
- MOGAT3 (monoacylglycerol O-acyltransferase 3)
- LIPG (lipase G, endothelial type)
- LIPE (lipase E, hormone sensitive type)
